Organism: Xenopus laevis
Source: Gene Ontology annotations
Aspect: biological process
Evidence codes: IEA electronic annotation; ISS sequence or structural similarity

Genes annotated directly (4):
- gtf2b.L (general transcription factor 2B L homeolog): acts upstream of or within, ISS
- taf11.S (TATA-box binding protein associated factor 11 S homeolog): acts upstream of or within, IEA
- taf2.L (TATA-box binding protein associated factor 2 L homeolog): acts upstream of or within, IEA
- taf2.S (TATA-box binding protein associated factor 2 S homeolog): acts upstream of or within, IEA

GO term: RNA polymerase II preinitiation complex assembly
The formation of a large multiprotein-DNA complex that self-assembles on gene promoter through the sequential recruitment of the general initiation factors that compose the preinitiation complex (PIC) (which may include TFIIA, TFIIB, TFIID, TFIIE, TFIIF, and TFIIH complexes). The PIC engages RNA polymerase II on its DNA template strand and sparks polymerization of the first few RNA nucleotides of the nascent transcript, of which 8 are base-paired with the DNA template within a DNA bubble. PIC assembly may result in a pause step, which marks the end of the PIC assembly and may be followed by promoter clearance (exact synonym: promoter escape). For RNA polymerase II PIC assembly is preceded by the formation of a nucleosome-free region that allows the transcription machinery to access the promoter DNA.
Identifier: GO:0051123
Synonyms: RNA polymerase II transcription PIC biosynthesis; RNA polymerase II transcription PIC formation; RNA polymerase II transcriptional preinitiation complex assembly; RNA polymerase II transcriptional preinitiation complex formation
Parent terms: is a transcription preinitiation complex assembly; part of transcription initiation at RNA polymerase II promoter
